Malignant melanoma of skin of lower limb
Homo sapiens, DisGeNET, all sources

UMLS: C0153536
Class: Neoplastic Process

Score 0.1 to 0.3 (32):
AHR ARNT ATM CDH1 CYP1B1 FANCA GPR37 MTAP MX2 NFIC OCA2 TYR PLA2G6 GPRC5A HDAC4 SYNE2 WDPCP CDKAL1 TASOR2 FTO STN1 CLPTM1L DOCK8 PIGU PPARGC1B
TTC7B RMDN2 C11orf65 CYP1B1-AS1 FMN1 LINC-PINT LINC01505
